GO term: regulation of membrane permeability
Species: Sus scrofa
Database: Gene Ontology annotations
Description: Any process that modulates the frequency, rate or extent of the passage or uptake of molecules by a membrane.
Identifier: GO:0090559
Parent terms: is a regulation of biological quality
Child terms with annotated genes: regulation of mitochondrial membrane permeability (25); regulation of lysosomal membrane permeability (3); negative regulation of membrane permeability (8); positive regulation of membrane permeability (13)
Aspect: biological process
Evidence codes: IEA electronic annotation

Genes annotated directly (3):
- F11R (F11 receptor): involved in, IEA
- TMIGD1 (transmembrane and immunoglobulin domain containing 1): involved in, IEA
- APOLD1 (apolipoprotein L domain containing 1): involved in, IEA

Further genes annotated to more specific terms (31):
STPG1, ATF2, RASIP1, TMEM14A, BNIP3, PPIF, SLC25A4, SLC25A6, SLC35F6, TMEM102, LRRK2, VDAC2, HEG1, KDSR, LAPTM5, MYLK3, BAD, CKMT1A, LAPTM4A, MUL1, MPV17L, GSK3A, LAPTM4B, SLC25A31, SLC25A5,
BOK, SPG7, BLOC1S2, RHOT2, ALKBH7, HIP1R
